Organism: Drosophila melanogaster
Source: Alliance of Genome Resources disease annotations
Evidence codes: IEA electronic annotation

Associated genes (1):
- gzl (godzilla E3 ubiquitin protein ligase): implicated via orthology, IEA based on RNF13 (Hsa)

Disease: developmental and epileptic encephalopathy 73
A developmental and epileptic encephalopathy characterized by onset in the months of life of refractory seizures, profound developmental delay, failure to thrive, hypotonia, and are unable to walk, speak, or feed properly that has material basis in heterozygous mutation in the RNF13 gene on chromosome 3q25.1.
Identifier: DOID:0112209
Synonyms: DEE73; early infantile epileptic encephalopathy 73; EIEE73; RNF13-related condition
Parent terms: is a early infantile epileptic encephalopathy; is a autosomal dominant disease; is a developmental and epileptic encephalopathy
